MARCKS (Homo sapiens): relations recorded in MSigDB transcription factor motif sets

MARCKS has its expression controlled by ATP12A; CEBPB; CEBPD; CUX1; E2F1; ELF1; FOXD3; FOXF2; FOXJ1; FOXO4; HNF1A; LEF1; LHX3; MAZ; MTF1; PAX2; PAX4; POU1F1; POU6F1; RORA; SOX9; SP1; STAT5A; STAT6; VSX1.
MARCKS has its expression controlled by ZBTB14.